Organism: Homo sapiens
Source: Harmonizome dataset PFOCR Pathway Figure Associations 2023
Set type: pathway

Genes (12):
- BAD (BCL2 associated agonist of cell death)
- CRAT (carnitine O-acetyltransferase)
- DRD1 (dopamine receptor D1)
- DRD2 (dopamine receptor D2)
- DRD3 (dopamine receptor D3)
- DRD4 (dopamine receptor D4)
- DRD5 (dopamine receptor D5)
- JUN (Jun proto-oncogene, AP-1 transcription factor subunit)
- MAP2K4 (mitogen-activated protein kinase kinase 4)
- MAP3K1 (mitogen-activated protein kinase kinase kinase 1)
- NSMAF (neutral sphingomyelinase activation associated factor)
- PTH (parathyroid hormone)

Set: PMC3120887__F5
MicroRNA Expression Profiling Reveals MiRNA Families Regulating Specific Biological Pathways in Mouse Frontal Cortex and Hippocampus (Pathway Figure Optical Character Recognition, )
Study: PMC3120887
Link: https://pfocr.wikipathways.org/figures/PMC3120887__F5.html
